Organism: Rattus norvegicus
Source: Gene Ontology annotations
Aspect: biological process
Evidence codes: IBA biological aspect of ancestor; IEA electronic annotation; ISO sequence orthology; ISS sequence or structural similarity

Genes annotated directly (3):
- Hsd17b10 (hydroxysteroid (17-beta) dehydrogenase 10): involved in, ISS; ISO
- Trmt10c: involved in, IEA; ISO
- Trmt5 (tRNA methyltransferase 5): involved in, IBA; IEA; ISO

GO term: mitochondrial tRNA methylation
The posttranscriptional addition of methyl groups to specific residues in a mitochondrial tRNA molecule.
Identifier: GO:0070901
Parent terms: is a tRNA methylation; is a mitochondrial tRNA modification
